Relations of Homo sapiens CRP in curated interaction databases, through Pathway Commons

CRP interacts with ADAM9 (BioGRID) [PMID 33961781]; AGPAT1 (BioGRID) [PMID 33961781]; AGRN (IntAct/BioGRID) [PMID 28514442, 33961781]; ALB (IntAct) [PMID 19084272, 21037097, 21979047]; APCS (BioGRID/HPRD) [PMID 8144569]; B4GALT3 (IntAct/BioGRID) [PMID 28514442, 33961781]; B4GALT4 (BioGRID) [PMID 33961781]; B4GALT5 (IntAct/BioGRID) [PMID 28514442, 33961781]; B4GALT7 (IntAct/BioGRID) [PMID 28514442, 33961781]; BPNT2 (IntAct/BioGRID) [PMID 28514442]; C1GALT1 (IntAct/BioGRID) [PMID 28514442]; C1QA (BioGRID) [PMID 10490997]; CA11 (IntAct/BioGRID) [PMID 28514442]; CEMIP2 (IntAct/BioGRID) [PMID 28514442, 33961781]; CFH (IntAct/BioGRID/HPRD) [PMID 10490997, 17293598, 17339482, 17399790, 19084272, 19850925 and 3 more]; CFHR3 (IntAct) [PMID 20042240]; CFHR4 (IntAct) [PMID 19084272, 20042240]; CFI (IntAct) [PMID 21930971]; CHST12 (IntAct/BioGRID) [PMID 28514442, 33961781]; CHST14 (BioGRID) [PMID 33961781]; CHST3 (IntAct/BioGRID) [PMID 28514442, 33961781]; CHST6 (BioGRID) [PMID 33961781]; CNTNAP1 (BioGRID) [PMID 33961781]; CNTNAP3 (IntAct/BioGRID) [PMID 28514442, 33961781]; CNTNAP3B (BioGRID) [PMID 33961781].
CRP interacts with COL18A1 (IntAct/BioGRID) [PMID 28514442, 33961781]; COL4A2 (IntAct/BioGRID) [PMID 28514442]; COLEC12 (IntAct) [PMID 26922829]; CSPG4 (BioGRID) [PMID 33961781]; ESS2 (BioGRID) [PMID 21988832]; EXT1 (IntAct/BioGRID) [PMID 28514442, 33961781]; FCGR1A (HPRD) [PMID 12471137]; FCGR2A (IntAct/HPRD) [PMID 10675363, 17785206]; FCGR2B (HPRD) [PMID 12471137]; FCGR2C (IntAct) [PMID 17785206]; FCN1 (IntAct) [PMID 21037097]; FCN2 (IntAct) [PMID 17581635]; FFAR2 (IntAct) [PMID 21037097]; FN1 (BioGRID/HPRD) [PMID 6693419]; GDF11 (IntAct/BioGRID) [PMID 28514442, 33961781]; GLUD1 (BioGRID) [PMID 21988832]; GMPPA (IntAct/BioGRID) [PMID 25416956]; H1-1 (BioGRID/HPRD) [PMID 1989977]; H2AC11 (HPRD) [PMID 1989977]; H2AC13 (HPRD) [PMID 1989977]; H2AC15 (HPRD) [PMID 1989977]; H2AC16 (HPRD) [PMID 1989977]; H2AC17 (HPRD) [PMID 1989977]; H2AC20 (BioGRID) [PMID 1989977]; HNF1A (BIND) [PMID 14988562].
CRP interacts with HNF4A (BIND) [PMID 14988562]; HS3ST1 (BioGRID) [PMID 33961781]; HS6ST1 (IntAct/BioGRID) [PMID 28514442, 33961781]; HSPA5 (IntAct/BioGRID) [PMID 30021884]; IDUA (BioGRID) [PMID 33961781]; LACTB (BioGRID) [PMID 33961781]; LAMA1 (IntAct/BioGRID) [PMID 28514442, 33961781]; LAMA5 (IntAct/BioGRID) [PMID 28514442, 33961781]; LAMB1 (IntAct/BioGRID) [PMID 28514442, 33961781]; LAMB2 (IntAct/BioGRID) [PMID 28514442, 33961781]; LAMC1 (BioGRID) [PMID 33961781]; LAMC3 (BioGRID) [PMID 21988832]; LEP (HPRD) [PMID 16582918]; LRRC24 (BioGRID) [PMID 33961781]; MAPK1 (BioGRID) [PMID 21988832]; MAPK3 (IntAct/BioGRID) [PMID 18230642, 18624398]; MAPK8IP2 (IntAct/BioGRID) [PMID 25814554]; NDST2 (IntAct/BioGRID) [PMID 28514442]; NXPE3 (IntAct/BioGRID) [PMID 28514442, 33961781]; ONECUT1 (BIND) [PMID 14988562]; PDF (IntAct/BioGRID) [PMID 28514442, 33961781]; PDIA5 (BioGRID) [PMID 33961781]; PRSS23 (IntAct/BioGRID) [PMID 28514442, 33961781]; PTPRS (IntAct/BioGRID) [PMID 28514442, 33961781]; PTX3 (IntAct) [PMID 29374201].
CRP interacts with QSOX1 (IntAct/BioGRID) [PMID 28514442, 33961781]; RPL13A (BioGRID) [PMID 21988832]; RPL23 (IntAct/BioGRID) [PMID 28514442, 33961781]; RPL26L1 (IntAct/BioGRID) [PMID 28514442, 33961781]; SNRNP70 (BioGRID/HPRD) [PMID 2477447]; SPTB (IntAct/BioGRID) [PMID 28514442, 33961781]; ST3GAL4 (IntAct/BioGRID) [PMID 28514442, 33961781]; ST8SIA6 (BioGRID) [PMID 33961781]; STC2 (IntAct/BioGRID) [PMID 28514442, 33961781]; STRBP (IntAct/BioGRID) [PMID 28514442]; TIMP3 (IntAct/BioGRID) [PMID 28514442, 33961781]; TMEM59 (BioGRID) [PMID 33961781]; UBE3A (BioGRID) [PMID 32545848]; UBR3 (IntAct/BioGRID) [PMID 28514442, 33961781]; VGF (BioGRID) [PMID 33961781]; WFDC2 (HPRD) [PMID 11027634].